# STK26 (serine/threonine kinase 26)

Organism: Homo sapiens
Source: KEA3, PhosphoNetworks.rawKSI library
Content: substrates found on protein microarrays (PhosphoNetworks)

Substrates (41):
HIRIP3, LZTFL1, CBX1, RBBP5, AIRE, MYRF, PRPF8, CSRP3, WDR45B, UBE2V2, CSDE1, ZHX1, SNRNP70, LIG1, TEAD3, CTTN, MEOX1, NDUFB4, RBM17, RSBN1, RPA2, MLX, EIF2AK2, EIF4B, SENP1,
CNOT10, OTUD7B, CXXC1, XRCC4, HLCS, GPBP1L1, LZTS1, NEUROD1, EXOSC7, SOX10, EIF4H, TSC22D3, ZRANB2, NIPBL, TERF2IP, MTA1
